Hyperinsulinemia
Homo sapiens, Human Phenotype Ontology gene annotations

An increased concentration of insulin in the blood.

Identifier: HP:0000842
Synonyms: Elevated insulin level
Parent terms: is a Abnormal glucose homeostasis; is a Abnormal circulating insulin concentration
Child terms with annotated genes: Hyperinsulinemic hypoglycemia (27); Fasting hyperinsulinemia (9)

Genes with this phenotype in their diseases (144):
- ABCA4 (ATP binding cassette subfamily A member 4): Retinitis pigmentosa (ORPHA:791, frequent)
- ABCC8 (ATP binding cassette subfamily C member 8): Autosomal dominant hyperinsulinism due to SUR1 deficiency (ORPHA:276575, very frequent)
- ADCY3 (adenylate cyclase 3): body mass index quantitative trait locus 19 (OMIM:617885, 1/3)
- AGBL5 (AGBL carboxypeptidase 5): Retinitis pigmentosa (ORPHA:791, frequent)
- AGPAT2 (1-acylglycerol-3-phosphate O-acyltransferase 2): congenital generalized lipodystrophy type 1 (OMIM:608594)
- AHI1 (Abelson helper integration site 1): Retinitis pigmentosa (ORPHA:791, frequent)
- AHR (aryl hydrocarbon receptor): Retinitis pigmentosa (ORPHA:791, frequent)
- ALMS1 (ALMS1 centrosome and basal body associated protein): Alström syndrome (ORPHA:64, frequent); Alstrom syndrome (OMIM:203800)
- ARHGEF18 (Rho/Rac guanine nucleotide exchange factor 18): Retinitis pigmentosa (ORPHA:791, frequent)
- ARL2BP (ARF like GTPase 2 binding protein): Retinitis pigmentosa (ORPHA:791, frequent)
- ARL3 (ARF like GTPase 3): Retinitis pigmentosa (ORPHA:791, frequent)
- ARL6 (ARF like GTPase 6): Retinitis pigmentosa (ORPHA:791, frequent)
- BBS1 (Bardet-Biedl syndrome 1): Retinitis pigmentosa (ORPHA:791, frequent)
- BBS2 (Bardet-Biedl syndrome 2): Retinitis pigmentosa (ORPHA:791, frequent)
- BEST1 (bestrophin 1): Retinitis pigmentosa (ORPHA:791, frequent)
- BSCL2 (BSCL2 lipid droplet biogenesis associated, seipin): congenital generalized lipodystrophy type 2 (OMIM:269700); Progressive encephalopathy-severe neurodegeneration-lipodystrophy syndrome (ORPHA:363400, very frequent)
- CA4 (carbonic anhydrase 4): Retinitis pigmentosa (ORPHA:791, frequent)
- CAVIN1 (caveolae associated protein 1): congenital generalized lipodystrophy type 4 (OMIM:613327, 2/5)
- CC2D2A (coiled-coil and C2 domain containing 2A): Retinitis pigmentosa (ORPHA:791, frequent)
- CDHR1 (cadherin related family member 1): Retinitis pigmentosa (ORPHA:791, frequent)
- CERKL (CERK like autophagy regulator): Retinitis pigmentosa (ORPHA:791, frequent)
- CFAP20 (cilia and flagella associated protein 20): Retinitis pigmentosa (ORPHA:791, frequent)
- CFAP418 (cilia and flagella associated protein 418): Retinitis pigmentosa (ORPHA:791, frequent)
- CLRN1 (clarin 1): Retinitis pigmentosa (ORPHA:791, frequent)
- CNGA1 (cyclic nucleotide gated channel subunit alpha 1): Retinitis pigmentosa (ORPHA:791, frequent)
- CNGB1 (cyclic nucleotide gated channel subunit beta 1): Retinitis pigmentosa (ORPHA:791, frequent)
- COQ8B (coenzyme Q8B): Retinitis pigmentosa (ORPHA:791, frequent)
- CPE (carboxypeptidase E): BDV syndrome (OMIM:619326, 1/2)
- CRB1 (crumbs cell polarity complex component 1): Retinitis pigmentosa (ORPHA:791, frequent)
- CRX (cone-rod homeobox): Retinitis pigmentosa (ORPHA:791, frequent)
- DBH (dopamine beta-hydroxylase): Dopamine beta-hydroxylase deficiency (ORPHA:230, very rare)
- DCAF17 (DDB1 and CUL4 associated factor 17): Woodhouse-Sakati syndrome (ORPHA:3464, very frequent)
- DHDDS (dehydrodolichyl diphosphate synthase subunit): Retinitis pigmentosa (ORPHA:791, frequent)
- DHX38 (DEAH-box helicase 38): Retinitis pigmentosa (ORPHA:791, frequent)
- DIS3L2 (DIS3 like 3'-5' exoribonuclease 2): Perlman syndrome (ORPHA:2849, frequent)
- ESR1 (estrogen receptor 1): Estrogen resistance syndrome (ORPHA:785, frequent); estrogen resistance syndrome (OMIM:615363)
- EYS (EGF-like photoreceptor maintenance factor): Retinitis pigmentosa (ORPHA:791, frequent)
- FAM161A (FAM161 centrosomal protein A): Retinitis pigmentosa (ORPHA:791, frequent)
- FSCN2 (fascin actin-bundling protein 2, retinal): Retinitis pigmentosa (ORPHA:791, frequent)
- FSD1L (fibronectin type III and SPRY domain containing 1 like): Retinitis pigmentosa (ORPHA:791, frequent)
- GALK1 (galactokinase 1): Galactokinase deficiency (ORPHA:79237, occasional)
- GUCA1B (guanylate cyclase activator 1B): Retinitis pigmentosa (ORPHA:791, frequent)
- HERC2 (HECT and RLD domain containing E3 ubiquitin protein ligase 2): Prader-Willi syndrome (OMIM:176270)
- HGSNAT (heparan-alpha-glucosaminide N-acetyltransferase): Retinitis pigmentosa (ORPHA:791, frequent)
- HKDC1 (hexokinase domain containing 1): Retinitis pigmentosa (ORPHA:791, frequent)
- HNF1A (HNF1 homeobox A): Hyperinsulinism due to HNF1A deficiency (ORPHA:324575, frequent)
- HNF4A (hepatocyte nuclear factor 4 alpha): Congenital hyperinsulinism due to HNF4A deficiency (ORPHA:263455, very frequent)
- IDH3A (isocitrate dehydrogenase (NAD(+)) 3 catalytic subunit alpha): Retinitis pigmentosa (ORPHA:791, frequent)
- IDH3B (isocitrate dehydrogenase (NAD(+)) 3 non-catalytic subunit beta): Retinitis pigmentosa (ORPHA:791, frequent)
- IFT140 (intraflagellar transport 140): Retinitis pigmentosa (ORPHA:791, frequent)
- IFT172 (intraflagellar transport 172): Retinitis pigmentosa (ORPHA:791, frequent)
- IFT43 (intraflagellar transport 43): Retinitis pigmentosa (ORPHA:791, frequent)
- IFT88 (intraflagellar transport 88): Retinitis pigmentosa (ORPHA:791, frequent)
- IMPDH1 (inosine monophosphate dehydrogenase 1): Retinitis pigmentosa (ORPHA:791, frequent)
- IMPG1 (interphotoreceptor matrix proteoglycan 1): Retinitis pigmentosa (ORPHA:791, frequent)
- IMPG2 (interphotoreceptor matrix proteoglycan 2): Retinitis pigmentosa (ORPHA:791, frequent)
- INS (insulin): hyperproinsulinemia (OMIM:616214, occasional)
- INSR (insulin receptor): Rabson-Mendenhall syndrome (OMIM:262190); Donohue syndrome (ORPHA:508, frequent); Donohue syndrome (OMIM:246200, 3/3)
- KCNJ11 (potassium inwardly rectifying channel subfamily J member 11): Autosomal dominant hyperinsulinism due to Kir6.2 deficiency (ORPHA:276580, very frequent)
- KIAA1549 (KIAA1549): Retinitis pigmentosa (ORPHA:791, frequent)
- KIZ (kizuna centrosomal protein): Retinitis pigmentosa (ORPHA:791, frequent)
- KLHL7 (kelch like family member 7): Retinitis pigmentosa (ORPHA:791, frequent)
- LEP (leptin): Obesity due to congenital leptin deficiency (ORPHA:66628, very frequent)
- LEPR (leptin receptor): Obesity due to leptin receptor gene deficiency (ORPHA:179494, very frequent)
- LMNA (lamin A/C): mandibuloacral dysplasia with type A lipodystrophy (OMIM:248370); Familial partial lipodystrophy, Köbberling type (ORPHA:79084, very frequent); familial partial lipodystrophy, Dunnigan type (OMIM:151660, 4/6); 1 more
- LRAT (lecithin retinol acyltransferase): Retinitis pigmentosa (ORPHA:791, frequent)
- MAGEL2 (MAGE family member L2): Prader-Willi syndrome (OMIM:176270)
- MAK (male germ cell associated kinase): Retinitis pigmentosa (ORPHA:791, frequent)
- MC4R (melanocortin 4 receptor): Obesity due to melanocortin 4 receptor deficiency (ORPHA:71529, occasional); (OMIM:618406)
- MEN1 (menin 1): Insulinoma (ORPHA:97279, very frequent)
- MERTK (MER proto-oncogene, tyrosine kinase): Retinitis pigmentosa (ORPHA:791, frequent)
- MKRN3 (makorin ring finger protein 3): Prader-Willi syndrome (OMIM:176270)
- MKRN3-AS1 (MKRN3 antisense RNA 1): Prader-Willi syndrome (OMIM:176270)
- NEK2 (NIMA related kinase 2): Retinitis pigmentosa (ORPHA:791, frequent)
- NPAP1 (nuclear pore associated protein 1): Prader-Willi syndrome (OMIM:176270)
- NR2E3 (nuclear receptor subfamily 2 group E member 3): Retinitis pigmentosa (ORPHA:791, frequent)
- NRL (neural retina leucine zipper): Retinitis pigmentosa (ORPHA:791, frequent)
- OFD1 (OFD1 centriole and centriolar satellite protein): Retinitis pigmentosa (ORPHA:791, frequent)
- PCARE (photoreceptor cilium actin regulator): Retinitis pigmentosa (ORPHA:791, frequent)
- PCSK1 (proprotein convertase subtilisin/kexin type 1): Obesity due to prohormone convertase I deficiency (ORPHA:71528, occasional)
- PCYT1A (phosphate cytidylyltransferase 1A, choline): Congenital Generalized Lipodystrophy Type 5 (OMIM:620680, 2/2)
- PDE6A (phosphodiesterase 6A): Retinitis pigmentosa (ORPHA:791, frequent)
- PDE6B (phosphodiesterase 6B): Retinitis pigmentosa (ORPHA:791, frequent)
- PDE6G (phosphodiesterase 6G): Retinitis pigmentosa (ORPHA:791, frequent)
- PLAAT3 (phospholipase A and acyltransferase 3): lipodystrophy, familial partial, type 9 (OMIM:620683, 3/3)
- PLIN1 (perilipin 1): PLIN1-related familial partial lipodystrophy (ORPHA:280356, obligate)
- PMM2 (phosphomannomutase 2): PMM2-CDG (ORPHA:79318, occasional)
- POMC (proopiomelanocortin): Obesity due to pro-opiomelanocortin deficiency (ORPHA:71526, occasional)
- POMGNT1 (protein O-linked mannose N-acetylglucosaminyltransferase 1 (beta 1,2-)): Retinitis pigmentosa (ORPHA:791, frequent)
- PPARG (peroxisome proliferator activated receptor gamma): PPARG-related familial partial lipodystrophy (OMIM:604367, 3/3)
- PRCD (photoreceptor disc component): Retinitis pigmentosa (ORPHA:791, frequent)
- PROM1 (prominin 1): Retinitis pigmentosa (ORPHA:791, frequent)
- PRPF3 (pre-mRNA processing factor 3): Retinitis pigmentosa (ORPHA:791, frequent)
- PRPF31 (pre-mRNA processing factor 31): Retinitis pigmentosa (ORPHA:791, frequent)
- PRPF4 (pre-mRNA splicing tri-snRNP complex factor PRPF4): Retinitis pigmentosa (ORPHA:791, frequent)
- PRPF6 (pre-mRNA processing factor 6): Retinitis pigmentosa (ORPHA:791, frequent)
- PRPF8 (pre-mRNA processing factor 8): Retinitis pigmentosa (ORPHA:791, frequent)
- PRPH2 (peripherin 2): Retinitis pigmentosa (ORPHA:791, frequent)
- PTBP1 (polypyrimidine tract binding protein 1): STAD syndrome (OMIM:621495, 1/1)
- PWAR1 (Prader Willi/Angelman region RNA 1): Prader-Willi syndrome (OMIM:176270)
- PWRN1 (Prader-Willi region non-protein coding RNA 1): Prader-Willi syndrome (OMIM:176270)
- RBP3 (retinol binding protein 3): Retinitis pigmentosa (ORPHA:791, frequent)
- RDH12 (retinol dehydrogenase 12): Retinitis pigmentosa (ORPHA:791, frequent)
- REEP6 (receptor accessory protein 6): Retinitis pigmentosa (ORPHA:791, frequent)
- RGR (retinal G protein coupled receptor): Retinitis pigmentosa (ORPHA:791, frequent)
- RHO (rhodopsin): Retinitis pigmentosa (ORPHA:791, frequent)
- RLBP1 (retinaldehyde binding protein 1): Retinitis pigmentosa (ORPHA:791, frequent)
- RNU4-2 (RNA, U4 small nuclear 2): Retinitis pigmentosa (ORPHA:791, frequent)
- RNU6-1 (RNA, U6 small nuclear 1): Retinitis pigmentosa (ORPHA:791, frequent)
- RNU6-2 (RNA, U6 small nuclear 2): Retinitis pigmentosa (ORPHA:791, frequent)
- RNU6-8 (RNA, U6 small nuclear 8): Retinitis pigmentosa (ORPHA:791, frequent)
- RNU6-9 (RNA, U6 small nuclear 9): Retinitis pigmentosa (ORPHA:791, frequent)
- ROM1 (retinal outer segment membrane protein 1): Retinitis pigmentosa (ORPHA:791, frequent)
- RP1 (RP1 axonemal microtubule associated): Retinitis pigmentosa (ORPHA:791, frequent)
- RP1L1 (RP1 like 1): Retinitis pigmentosa (ORPHA:791, frequent)
- RP2 (RP2 activator of ARL3 GTPase): Retinitis pigmentosa (ORPHA:791, frequent)
- RP9 (RP9 pre-mRNA splicing factor): Retinitis pigmentosa (ORPHA:791, frequent)
- RPE65 (retinoid isomerohydrolase RPE65): Retinitis pigmentosa (ORPHA:791, frequent)
- RPGR (retinitis pigmentosa GTPase regulator): Retinitis pigmentosa (ORPHA:791, frequent)
- SAG (S-antigen visual arrestin): Retinitis pigmentosa (ORPHA:791, frequent)
- SAXO6 (stabilizer of axonemal microtubules 6): Retinitis pigmentosa (ORPHA:791, frequent)
- SCAPER (S-phase cyclin A associated protein in the ER): Retinitis pigmentosa (ORPHA:791, frequent)
- SEMA4A (semaphorin 4A): Retinitis pigmentosa (ORPHA:791, frequent)
- SH2B1 (SH2B adaptor protein 1): Severe early-onset obesity-insulin resistance syndrome due to SH2B1 deficiency (ORPHA:329249, very frequent)
- SIM1 (SIM bHLH transcription factor 1): Obesity due to SIM1 deficiency (ORPHA:369873, very frequent)
- SLC16A1 (solute carrier family 16 member 1): exercise-induced hyperinsulinism (OMIM:610021)
- SLC25A36 (solute carrier family 25 member 36): hyperinsulinemic hypoglycemia, familial, 8 (OMIM:620211, 1/1)
- SLC7A14 (solute carrier family 7 member 14): Retinitis pigmentosa (ORPHA:791, frequent)
- SMC5 (structural maintenance of chromosomes 5): Atelis syndrome 2 (OMIM:620185, 1/4)
- SNHG14 (small nucleolar RNA host gene 14): Prader-Willi syndrome (OMIM:176270)
- SNORD115-1 (small nucleolar RNA, C/D box 115-1): Prader-Willi syndrome (OMIM:176270)
- SNORD116-1 (small nucleolar RNA, C/D box 116-1): Prader-Willi syndrome (OMIM:176270)
- SNRNP200 (small nuclear ribonucleoprotein U5 subunit 200): Retinitis pigmentosa (ORPHA:791, frequent)
- SPATA7 (spermatogenesis associated 7): Retinitis pigmentosa (ORPHA:791, frequent)
- TMEM216 (transmembrane protein 216): Retinitis pigmentosa (ORPHA:791, frequent)
- TOPORS (TOP1 binding arginine/serine rich protein, E3 ubiquitin ligase): Retinitis pigmentosa (ORPHA:791, frequent)
- TTC8 (tetratricopeptide repeat domain 8): Retinitis pigmentosa (ORPHA:791, frequent)
- TUB (TUB bipartite transcription factor): Retinitis pigmentosa (ORPHA:791, frequent)
- TULP1 (TUB like protein 1): Retinitis pigmentosa (ORPHA:791, frequent)
- USH2A (usherin): Retinitis pigmentosa (ORPHA:791, frequent)
- YY1 (YY1 transcription factor): Insulinoma (ORPHA:97279, very frequent)
- ZMPSTE24 (zinc metallopeptidase STE24): mandibuloacral dysplasia with type B lipodystrophy (OMIM:608612)
- ZNF408 (zinc finger protein 408): Retinitis pigmentosa (ORPHA:791, frequent)
- ZNF513 (zinc finger protein 513): Retinitis pigmentosa (ORPHA:791, frequent)

Further genes annotated to more specific terms (19):
TRMT10A, PAPPA2, NEUROD1, BLK, MPI, KDM6A, PDX1, APPL1, CDKN1B, KLF11, MAFA, FOCAD, GCK, PAX4, HADH, KMT2D, GLUD1, UCP2, CEL
